abolished vegetative cell population growth
Schizosaccharomyces pombe, PomBase single-locus phenotype annotations

A cellular process phenotype in which vegetative cell population growth does not occur, although cells remain viable.

Identifier: FYPO:0001575
Synonyms: abolished growth of population of viable vegetative cells; abolished vegetative cell population growth, viable cells; vegetative cell population growth abolished; vegetative population growth abolished
Parent terms: is a decreased vegetative cell population growth
Child terms with annotated genes: abolished cell population growth on dipeptide nitrogen source (2); abolished cell population growth on tetrapeptide nitrogen source (2); abolished cell population growth on glycerol carbon source (72); abolished cell population growth on methionine sulfur source (1); abolished cell population growth on sulfate sulfur source (2); abolished cell population growth on proline nitrogen source (1); abolished cell population growth on raffinose carbon source (1); abolished cell population growth on xanthine nitrogen source (1); abolished cell population growth on glycerol/ethanol carbon source (18); abolished cell population growth on galactose carbon source (19); abolished cell population growth on ethanol carbon source (1); abolished cell population growth on uracil nitrogen source (2); abolished cell population growth at high temperature (81); abolished cell population growth on urea nitrogen source (2); abolished cell population growth at low temperature (18); abolished anaerobic cell population growth (7); abolished cell population growth on gluconate carbon source (13); abolished cell population growth on sucrose carbon source (1); abolished cell population growth on alanine nitrogen source (2); abolished cell population growth on leucine nitrogen source (2)

Genes whose perturbation gives this phenotype (8):
- chk1 (protein kinase Chk1): chk1+ (wild_type, Overexpression, Particle size and count assay) PMID:9034337
- gtr1 (Gtr1/RagA G protein Gtr1): gtr1delta (deletion, cell growth assay) PMID:27227887; gtr1-Q61L (amino_acid_mutation, Not assayed or wild type, cell growth assay) PMID:27227887
- gtr2 (RagC/D GTPase Gtr2): gtr2delta (deletion, cell growth assay) PMID:27227887; gtr2-S17L (amino_acid_mutation, Not assayed or wild type, cell growth assay) PMID:27227887
- lam2 (guanyl-nucleotide exchange factor Lam2): lam2delta (deletion, cell growth assay) PMID:27227887
- npr2 (Npr2/3 complex subunit Npr2): npr2delta (deletion, cell growth assay) PMID:27227887
- npr3 (Npr2/3 complex subunit Npr3): npr3delta (deletion, cell growth assay) PMID:27227887
- sde2 (splicing regulator Sde2): sde2-UBL (partial_amino_acid_deletion, Not assayed or wild type, cell growth assay) PMID:28947618; sde2(GGPGG) (amino_acid_mutation, Not assayed or wild type, cell growth assay) PMID:28947618
- spt8 (SAGA complex subunit Spt8): spt8delta (deletion, cell growth assay) PMID:19473263

Further genes annotated to more specific terms (209):
vrs2, qcr9, mms19, erh1, coq3, csk1, idh1, ppr4, fft3, rst2, atp3, idh2, pfd6, cys11, scp1, qcr6, mtg1, met16, cdc4, mis3, cut2, mss51, hip3, hip1, oxa102,
ngg1, ure2, hsp90, cox8, rpm1, rip1, nab3, mug178, myo2, trm61, cdc15, snf21, vps5, cdc10, shk1, cdc25, zas1, cbp7, fep1, ppr10, coq10, mss1, hem13, cts1, top2,
fbp1, mis4, tsf1, mrpl1, ptr2, hip4, mga2, rpn11, sin1, trz2, hmt2, mrp4, pcm1, tom70, asp1, coq6, dps1, gcs1, grx5, byr4, trs1, mis6, cyc3, rgf3, pfd4,
cdc22, inv1, pfd2, pog1, sfh1, pik3, pat1, atp2, lsd1, pfd5, ksg1, sir1, coq8, ppr6, met8, sre1, php5, coq5, cuf1, prp4, mrs2, ppt1, ctr5, uck2, cnp1,
arg11, bgs1, sco1, mog1, ceg1, sod1, vps29, mef2, qcr2, php2, cox6, ppn1, rpc34, dlp1, coq12, cdc16, eso1, ctr4, mrh5, gsa1, nup120, ssp1, cdk9, cox18, isp4,
trx2, plo1, elp1, arb2, elp6, met11, etd1, coq4, rhp6, cbp3, pos5, rfc1, sec8, spl1, slm9, ura3, gaf1, dcr1, nht1, arg41, met14, pfd1, rpm2, rna14, its8,
srx1, rpn12, wat1, ptc4, mti2, cem1, kin1, prs1, ryh1, cwh43, mhf1, nrs1, gal7, cox19, cbp8, myo52, pfd3, xan1, cyc1, coa5, gal1, slp1, vps35, ctf1, coq7,
atp1, ppr2, toe1, plc1, vps17, lrs1, trx1, tor2, mis12, sty1, mek1, anc1, sfc4, ubr11, cbp6, ado1, mrp17, ppr3, mas5, wis1, cgs1, sod2, mmp2, coq9, lcf1,
tad3, tor1, teb1, dss1, sua1, por1, cdc12, cox4, gpa2
